AT5G28666
Arabidopsis thaliana, AGRIS AtRegNet

Confirmed direct targets, PMID 25533953 (1):
- CCoAOMT1 (S-adenosyl-L-methionine-dependent methyltransferases superfamily protein)
